# ALDH1B1

Organism: Homo sapiens
Source: miEAA, NPInter mature

microRNAs (28):
hsa-miR-130b-3p hsa-miR-150-3p hsa-miR-3128 hsa-miR-7-1-3p hsa-miR-221-3p hsa-miR-1226-3p hsa-miR-186-3p hsa-miR-589-3p hsa-miR-4301 hsa-miR-4275 hsa-miR-30b-3p hsa-miR-30c-1-3p hsa-miR-885-3p hsa-miR-615-3p hsa-miR-331-3p hsa-miR-30d-3p hsa-miR-1236-3p hsa-miR-2116-3p hsa-miR-34a-3p hsa-miR-532-3p hsa-miR-605-5p hsa-miR-30e-3p hsa-miR-7-2-3p hsa-miR-587 hsa-miR-30a-3p
hsa-miR-508-3p hsa-miR-328-3p hsa-miR-1912-3p
